muscle cell fate commitment (GO:0042693)
Danio rerio, FishEnrichr library GO Biological Process GeneRIF Predicted zscore

Set type: genes predicted for the term from their co-expression with genes already linked to it

Genes (110):
- actc2 (actin, alpha, cardiac muscle 2)
- actn2b (actinin, alpha 2b)
- ajuba (ajuba LIM protein)
- akt2 (AKT serine/threonine kinase 2)
- amotl2a (angiomotin like 2a)
- aqp8a.1 (aquaporin 8a, tandem duplicate 1)
- avpr1aa (arginine vasopressin receptor 1Aa)
- bmp10 (bone morphogenetic protein 10)
- bmp3 (bone morphogenetic protein 3)
- cav1 (caveolin 1)
- cav3 (caveolin 3)
- ccdc80 (coiled-coil domain containing 80)
- cdh2 (cadherin 2, type 1, N-cadherin (neuronal))
- cdh5 (cadherin 5)
- cemip2 (cell migration inducing hyaluronidase 2)
- creb3l2 (cAMP responsive element binding protein 3 like 2)
- crip2 (cysteine rich protein 2)
- dlc (deltaC)
- dld (deltaD)
- dtnba (dystrobrevin, beta a)
- dusp6 (dual specificity phosphatase 6)
- ednraa (endothelin receptor type Aa)
- efnb2b (ephrin B2b)
- egfl7 (EGF like domain multiple 7)
- ehd1b (EH domain containing 1b)
- eng (endoglin)
- ephb4b (eph receptor B4b)
- etsrp (ETS1-related protein)
- f10 (coagulation factor X)
- fgf3 (fibroblast growth factor 3)
- flt1 (fms related receptor tyrosine kinase 1)
- flt4 (fms related receptor tyrosine kinase 4)
- foxa2 (forkhead box A2)
- foxa3 (forkhead box A3)
- foxc1a (forkhead box C1a)
- foxc1b (forkhead box C1b)
- fzd7a (frizzled class receptor 7a)
- gapdh (glyceraldehyde-3-phosphate dehydrogenase)
- gas6 (growth arrest specific 6)
- gata4 (GATA binding protein 4)
- gata5 (GATA binding protein 5)
- gata6 (GATA binding protein 6)
- gpc4 (glypican 4)
- heg1 (heart development protein with EGF like domains 1)
- hey2 (hes related family bHLH transcription factor with YRPW motif 2)
- hspb11 (heat shock protein, alpha-crystallin-related, b11)
- hspb7 (heat shock protein family B (small) member 7)
- ihhb (Indian hedgehog signaling molecule b)
- inppl1a (inositol polyphosphate phosphatase like 1a)
- ism1 (isthmin 1)
- itga5 (integrin subunit alpha 5)
- jam3b (junctional adhesion molecule 3b)
- kcnh6a (potassium voltage-gated channel subfamily H member 6a)
- kdr (kinase insert domain receptor (a type III receptor tyrosine kinase))
- kdrl (kinase insert domain receptor like)
- krt8 (keratin 8)
- lamb1a (laminin subunit beta 1a)
- ldb3a (LIM domain binding 3a)
- lrrc39 (leucine rich repeat containing 39)
- mcamb (melanoma cell adhesion molecule b)
- mef2ca (myocyte enhancer factor 2ca)
- mical2a (microtubule associated monooxygenase, calponin and LIM domain containing 2a)
- msna (moesin a)
- msrb3 (methionine sulfoxide reductase B3)
- mttp (microsomal triglyceride transfer protein)
- mustn1b (musculoskeletal, embryonic nuclear protein 1b)
- myh10 (myosin, heavy chain 10, non-muscle)
- myo18ab (myosin XVIIIA b)
- nkx2-5 (NK2 homeobox 5)
- nkx2.7 (NK2 transcription factor related 7)
- notch1b (notch receptor 1b)
- nppa (natriuretic peptide A)
- nppb (natriuretic peptide B)
- pard6gb (par-6 family cell polarity regulator gamma b)
- plod1a (procollagen-lysine, 2-oxoglutarate 5-dioxygenase 1a)
- popdc1 (popeye domain cAMP effector 1)
- popdc2 (popeye domain cAMP effector 2)
- ppp2r3a (protein phosphatase 2, regulatory subunit B'', alpha)
- rasl11b (RAS-like, family 11, member B)
- rhoua (ras homolog family member Ua)
- rnf207b (ring finger protein 207b)
- rock2a (rho-associated, coiled-coil containing protein kinase 2a)
- ror2 (receptor tyrosine kinase-like orphan receptor 2)
- sdc2 (syndecan 2)
- sec31a (SEC31 homolog A, COPII coat complex component)
- shhb (sonic hedgehog signaling molecule b)
- slc16a1b (solute carrier family 16 member 1b)
- slit3 (slit homolog 3 (Drosophila))
- smad1 (SMAD family member 1)
- smo (smoothened, frizzled class receptor)
- smyd1b (SET and MYND domain containing 1b)
- stab2 (stabilin 2)
- tbx20 (T-box transcription factor 20)
- tbx5a (T-box transcription factor 5a)
- tbxta (T-box transcription factor Ta)
- tgfb2 (transforming growth factor, beta 2)
- tgfb3 (transforming growth factor, beta 3)
- tie1 (tyrosine kinase with immunoglobulin-like and EGF-like domains 1)
- tmem88a (transmembrane protein 88 a)
- tnnt2a (troponin T type 2a (cardiac))
- tpm4a (tropomyosin 4a)
- trim63a (tripartite motif containing 63a)
- trpv4 (transient receptor potential cation channel, subfamily V, member 4)
- unc45b (unc-45 myosin chaperone B)
- vclb (vinculin b)
- wls (Wnt ligand secretion mediator)
- wnt5b (wingless-type MMTV integration site family, member 5b)
- yap1 (Yes1 associated transcriptional regulator)
- ybx1 (Y box binding protein 1)
- zeb1b (zinc finger E-box binding homeobox 1b)
